triferuloylspermidine meta-hydroxylase activity
Arabidopsis thaliana, Gene Ontology annotations

Catalysis of the reaction: triferuloyl spermidine + NADPH + O2 = diferuloyl mono-(hydroxyferuloyl) spermidine + NADP+ + H2O.

Identifier: GO:0072550
Synonyms: triferuloyl spermidine meta-hydroxylase activity
Parent terms: is a tri-(feruloyl or hydroxyferuloyl) spermidine meta-hydroxylase activity
Aspect: molecular function
Evidence codes: IDA direct assay; IMP mutant phenotype

Genes annotated directly (1):
- CYP98A8 (cytochrome P450, family 98, subfamily A, polypeptide 8): enables, IMP PMID:19779199

Shown not to apply (1):
- CYP98A9 (cytochrome P450, family 98, subfamily A, polypeptide 9): enables, IDA PMID:19779199
